C19orf48P (Homo sapiens): relations recorded in MSigDB transcription factor motif sets

C19orf48P has its expression controlled by FOXO4; NR3C1; YY1.